Gene set: Fertility
Species: Homo sapiens
Database: Enrichr library PhenGenI Association 2021
Set type: genes mapped to variants associated with a trait
Resource: https://www.ncbi.nlm.nih.gov/gap/phegeni

Genes (42):
LINC00615 MROH9 RPL6P18 TMEM108 SYNE1 AGBL4 MRPL2P1 OR10D5P RNA5SP94 FAR2 LINC00613 RPSAP53 C6orf118 CMTM3 TMEM161B CCNH PCSK5 KIRREL3-AS3 NTM MACROD2 TUSC1 SUPT3H OR10G7 TERF1P3 RNA5SP73
RPS3AP9 RPL3P6 NPM1P22 HDGFL1 LINC00470 SLC4A10 NPHP3-AS1 IZUMO3 RPL29P27 PDCD1LG2 METTL4 LINC03122 RPS26P13 ETS1 TFDP1P1 OPN3 MIR4432
